KARPAS422_HAEMATOPOIETIC_AND_LYMPHOID_TISSUE
Homo sapiens, Harmonizome dataset CCLE Cell Line Proteomics

Diffuse Large B-Cell Lymphoma, NOS cell line (Cancer Cell Line Encyclopedia)

Link: https://depmap.org/portal/cell_line/KARPAS422_HAEMATOPOIETIC_AND_LYMPHOID_TISSUE
Set type: cell line
Association: gene-cell line associations by differential expression of genes across cell lines
Measurement: protein expression by mass spectrometry

Genes (346):
AKR1B10, ADD2, MAGEA4, MIGA1, TP53BP2, SLC25A25, PCCA, AGAP3, PDPR, PPP1R13B, H1-10, TMEM230, KIAA1671, TRUB2, MICB, ANXA13, IFT52, WDR70, PANK3, NCS1, SLC6A8, CLIP2, AGTPBP1, LRP12, SVIP,
TRIQK, COG1, HNF1A, TOR1B, MST1R, POFUT2, STX4, LACTB, DHCR7, CDYL, HS2ST1, TICAM2, NES, KCTD3, WDR7, TXNL4B, LRRC41, MICOS10, ARHGAP31, DDX4, AKT1, MAPK12, SH2D4A, C2CD5, EIF3D,
CDC37, TOM1L2, HEXIM1, PPP1R9A, CTTNBP2NL, PTP4A1, SAMSN1, SORBS1, APBA1, MEX3C, LGALS9C, ETHE1, MARS1, SORBS3, SLC66A2, HLA-DRB1, LACTB2, MLX, METTL16, TRIM2, NFATC4, TCL1A, ANKHD1, SACK1G, PLOD2,
PLEKHG2, DCTN1, FGFR2, IPO7, ZPR1, CTNND1, SENP3, KRT79, PDSS1, SEZ6L2, SKI, NR2F6, SETD5, PRCP, LIMA1, CGN, MPDZ, NHERF2, TCEA2, TPP2, ACADS, KARS1, USP10, ULBP2, CTCF,
CCAR2, H1-2, CDIPT, ITGB5, OSBPL2, AKAP8, LAMC2, CNNM2, AP1M2, ATP6V1C1, BCAT2, RRN3, SORT1, GRB2, ORC3, PSMD9, GPHRB, CRTC1, CHTF8, APOC1, PLOD1, TMEM87A, MRPL4, TRMT2B, CNNM4,
MGAT5, SIRPA, DUSP3, RAB11A, ADAM15, FSTL1, MVB12A, KAT2A, HIP1R, MED9, PYROXD1, AASS, SLC25A31, CBFB, SLC38A10, AASDHPPT, AKR1B15, CYRIB, TARS2, MPDU1, THEM6, NOB1, CTTN, CASK, GALNT7,
KNTC1, TXNRD1, TOPBP1, RPS3A, GNAS, SLMAP, BMS1, STARD7, CYP27A1, VEZF1, GTF2E1, ABHD4, ELK1, TST, RBMS3, CAPG, MYH7B, RSF1, IRF5, RTF2, LDB1, GNAI3, TMEM167B, ARPC5, BTBD2,
COL8A1, ZNF503, DYSF, PSMB5, SNCB, CYRIA, COXFA4L3, STAT3, NUDT4, RAB13, TENT4A, PLGRKT, TXLNA, UTP20, FOLR1, CSNK1D, CAPS, MAOB, PHYH, RPS6KA1, POGLUT1, SCP2, MYO1E, KPNA4, POLR2A,
ADAM9, SMPDL3A, ELOVL1, ARGLU1, S100A10, RAD54B, TSPAN13, ARFGAP3, PRDM10, UVSSA, KRT35, NUSAP1, HPS3, SEC31A, MANBA, LSM12, YBX2, ABHD12, EPN1, KCNMA1, YBX3, KYAT1, MIPOL1, ITPR2, ASNS,
ASCC1, TRA2A, UBE2O, CRTAP, SGPL1, PMPCB, TBC1D23, EEF1G, ARHGAP39, CHMP2A, TM7SF2, RRAS, TBC1D1, DARS1, DDX49, KLHL12, IVL, ACOX1, CEACAM6, FTSJ3, CDC73, TM9SF3, PRDX3, EPHA5, C9orf78,
CHD2, MRPL2, MMP14, PPAT, SLC25A4, PXDN, TXNDC5, NPM3, NAMPT, SSRP1, DNAJC8, OGDH, R3HDM2, STRN4, BAD, PDLIM7, MORF4L1, SFXN3, DPM3, RPL35A, KRT73, GTF2H1, RPL18, CLTB, KRT76,
SPOCK1, FYN, WFS1, SLC49A4, AEBP2, HIRA, RBM3, SEC24C, TMEM120B, CLN3, KRT6A, ARID3A, CCDC106, HM13, MUC16, SRSF5, SNX24, EIF4E, NBL1, EEF1A2, KIF11, GALNT2, UBE3C, H6PD, PIK3R4,
ALDH1A1, STARD10, NAP1L4, ADAM17, RASEF, LMO7, MYOF, KRT82, SLC18A1, NFE2L2, RFLNB, TFR2, CHFR, ZNF800, UPF1, CSNK1E, SSR3, TAOK2, EMSY, MAP2K1, QSOX2, BSDC1, PDIA5, GULP1, KLHL36,
CCL14, DNM2, TAF5L, PYCR2, IMMT, TPBG, KLC3, THOP1, NEXN, EPHB2, FABP6, NPRL2, UGGT1, LMNA, RINT1, UMPS, CBS, DPY19L3, FKBP10, PPIH, OSBP
